Organism: Sus scrofa
Source: Gene Ontology annotations
Aspect: biological process
Evidence codes: IBA biological aspect of ancestor; IEA electronic annotation

Genes annotated directly (4):
- ARFGAP2 (ADP ribosylation factor GTPase activating protein 2): involved in, IBA; IEA
- GBF1 (golgi brefeldin A resistant guanine nucleotide exchange factor 1): involved in, IEA
- LOC100524609 (transmembrane emp24 domain-containing protein 9): involved in, IBA
- TMED9 (transmembrane p24 trafficking protein 9): involved in, IBA; IEA

GO term: COPI coating of Golgi vesicle
The addition of COPI proteins and adaptor proteins to Golgi membranes during the formation of transport vesicles, forming a vesicle coat.
Identifier: GO:0048205
Synonyms: COPI coating of Golgi-derived vesicle
Parent terms: is a Golgi transport vesicle coating; part of COPI-coated vesicle budding
